Organism: Homo sapiens
Source: Harmonizome dataset GeneSigDB Published Gene Signatures
Set type: PubMedID
Association: gene-PubMedID associations by PubMedID of publication reporting gene signature
Measurement: association by data aggregation

Genes (1032):
AASDH, ABCA3, ABCB4, ABCC13, ABCC5, ABCE1, ABHD14B, ABHD5, ABL1, ACAP1, ACKR2, ACOX2, ACY1, ADAM15, ADAMTSL5, ADCY1, ADGRB2, ADGRF3, ADGRF4, ADGRG1, ADGRG2, ADGRL1, ADH1A, ADIPOR2, ADM2,
ADORA1, ADRM1, AFF3, AGR2, AGTR1, AGTRAP, AHCYL2, AKR7A2, AKT1S1, AKT2, ALAS2, ALDH1A3, ALG3, ALMS1, ALPP, ANGEL2, ANKEF1, ANKRD12, ANKRD17, ANKRD39, ANKRD42, ANKS3, ANXA9, AOPEP, AP1M2,
AP1S1, AP2B1, AP5S1, APH1A, APLP1, APOO, APRT, AR, ARFGEF3, ARFIP2, ARFRP1, ARHGAP11B, ARHGAP21, ARHGDIA, ARHGEF12, ARHGEF26, ARIH1, ARL3, ARPP19, ARSA, ASB9, ASCC1, ASF1B, ASRGL1, ATAD2,
ATAD5, ATF7, ATRX, AURKA, AZGP1, B4GALT2, BABAM2, BACC1, BAD, BAIAP2L2, BAIAP3, BAZ2B, BCAN, BCHE, BCKDHA, BCL2L10, BCL7A, BCO1, BDH1, BHMT2, BIRC5, BIRC6, BMP2K, BMP8A, BMPR1A,
BOK, BOLA2, BORCS5, BPNT1, BRCC3, BRD4, BRWD1, BRWD3, BSCL2, BSPRY, BTBD7, BUB1, BZW1, C10orf53, C10orf95, C11orf24, C17orf107, C1orf74, C9orf153, CA11, CABIN1, CADM4, CALM1, CAMK2D, CARD10,
CARM1, CASP8, CASR, CCDC120, CCDC170, CCDC180, CCDC186, CCDC28A, CCDC68, CCHCR1, CCL13, CCL18, CCNB2, CCND1, CCNL2, CD151, CD2AP, CD320, CD53, CD5L, CD96, CD99P1, CDC20, CDC42, CDC42EP1,
CDH10, CDK1, CDK16, CDK2AP2, CDK5, CDKN1B, CDKN3, CELF4, CENPV, CEP112, CEP126, CEP135, CEP85, CFAP100, CHCHD5, CHD8, CHDH, CHEK1, CHRNA5, CHSY1, CHURC1, CIAO3, CISH, CIT, CIZ1,
CLCN2, CLDN15, CLSTN1, CLSTN3, CLTC, CMKLR2, CMSS1, CNKSR3, CNNM2, CNNM3, CNPY2, CNTN3, CNTNAP2, COBL, COG4, COG7, COL28A1, COL9A1, COMT, COQ10A, COQ8B, COQ9, CORO2A, COX6C, CPEB4,
CR1, CRADD, CREB1, CREM, CRLF3, CRTC1, CS, CSF1, CSNK1E, CTBP2, CTSV, CUEDC1, CYB561, CYLC2, CYP19A1, CYP24A1, CYP2B6, CYTH2, DAPK2, DBNDD2, DBP, DCAF8, DCP2, DDB2, DDRGK1,
DDX46, DEAF1, DEFB129, DELEC1, DENND1C, DENND5B, DGAT1, DGKH, DHCR7, DHRS13, DHX29, DIAPH3, DICER1, DIXDC1, DKK1, DLGAP1, DNAJC2, DNAJC28, DNAJC3, DNAL4, DNALI1, DNASE2, DNER, DNPH1, DOCK5,
DOK6, DPCD, DPM2, DPM3, DPY19L2P2, DPYSL5, DRC4, DRC7, DST, DTL, DTNB, DUSP14, DUSP26, DVL1, DYNC1I1, DYNC2I2, DYRK1A, E2F1, E2F2, E2F8, EBP, EDC3, EEF1A1, EFR3B, EIF4G1,
ELOVL2, EMC6, EML2, EML5, ENAM, ENTPD4, ENTREP3, EPB41, EPHX1, ERGIC1, ERGIC2, ETNK2, EVPL, EXTL3, FA2H, FADS2, FAF2, FAM114A1, FAM131B, FAM167A, FAM219B, FANCF, FAS, FBRS, FBXO5,
FGD3, FGFR1, FHDC1, FKBP4, FKBP5, FLACC1, FMO4, FOSB, FOXO3, FOXP1, FPGS, FRY, FRYL, FURIN, FUS, FZD10, G6PC3, GAB2, GAMT, GANAB, GARNL3, GATA1, GCAT, GCDH, GDI1,
GEMIN8, GFRA1, GFRA2, GFUS, GGCX, GGN, GINS2, GIPC1, GIT1, GLB1L2, GLS2, GLUD1, GNA11, GNAS, GNB1L, GNB2, GOLGA2P5, GOLGB1, GPLD1, GPR132, GREM1, GRK5, GSTZ1, GTF2H5, GTF2IRD1,
H1-0, H2AZ2, H2BC5, HAGH, HAUS1, HAUS2, HBB, HDHD3, HECTD1, HELLS, HES6, HEXIM2, HGFAC, HIGD1A, HJURP, HK1, HM13, HMGA1, HMGA2, HMMR, HNRNPD, HNRNPUL1, HOMER2, HOOK1, HS2ST1,
HS3ST2, HSD11B2, HSD3B2, HSPBP1, HYAL2, HYCC1, IBA57, IFFO1, IFNAR1, IFT122, IGF1R, IGFLR1, IGSF9, IL17RB, IL17RE, IMPDH1, INIP, INO80B, INSR, INTS2, IP6K2, IPO13, IQGAP2, ITGAL, ITPK1,
ITPKC, ITPR2, IVD, JAKMIP2, JARID2, JCAD, JMJD8, JUNB, JUP, KAT6A, KCNC1, KCNJ10, KCNJ6, KCNK15, KCNK6, KDM4B, KDM5C, KEAP1, KIAA1143, KIF14, KIF20B, KIF4A, KIF6, KIFC1, KLB,
KLF12, KLHL42, KLHL8, KLK11, KLK13, KTN1, LAMB1, LETM1, LFNG, LGR5, LIAT1, LIG1, LIMCH1, LINC00472, LIPC, LLGL2, LMBRD2, LMLN, LMNB1, LRBA, LRP5, LRRC20, LRRC61, LRRC74A, LRRK1,
LRRN2, LRTOMT, LTBP1, LTBR, LTO1, LUC7L2, LY6E, LYST, LZTFL1, MAD2L1, MAK, MALL, MAMDC2, MAML3, MAN2B1, MAN2B2, MAP1S, MAP3K8, MAP4K2, MAP4K3, MAPK11, MAPK3, MAPKAPK3, MAPT, MARK2,
MARK4, MARVELD2, MAST2, MAST3, MAST4, MAX, MBD3, MBOAT7, MCMBP, MCRS1, MDC1, MED8, MELK, MEPCE, METTL15, MEX3A, MGAT4A, MICAL2, MIIP, MKI67, MLANA, MLF2, MLKL, MOB3A, MOB4,
MOSMO, MPND, MPV17L2, MR1, MREG, MRI1, MRPL28, MRPL39, MRPL49, MRPS18B, MSI2, MSMB, MTCL2, MTMR2, MTMR3, MTMR8, MTPAP, MVK, MYBL2, MYLK, MYO5A, NAA40, NAA60, NAAA, NAB2,
NACC1, NALF2, NAPEPLD, NAT8, NCAPG2, NCAPH, NCOR1, NDC1, NDST1, NDUFAF7, NDUFS8, NDUFV2, NECAB3, NECTIN1, NECTIN2, NEDD4L, NEFL, NEK7, NFASC, NFATC3, NFIX, NFKBIL1, NFYA, NHERF1, NHSL3,
NIBAN1, NINJ1, NIPAL2, NIPBL, NIPSNAP1, NKAIN1, NME9, NMT2, NOP14-AS1, NOP16, NOS1, NOXRED1, NPR3, NR1H2, NR4A2, NRDC, NRSN2, NSMF, NSUN6, NT5M, NUDT13, NUP210, NUP58, NUSAP1, OGDH,
OGFOD1, OIP5, OLFM1, OLFM2, OTUD3, P3H4, P4HTM, PABIR3, PABPN1, PACSIN1, PAEP, PAFAH1B1, PAFAH1B3, PAGR1, PALM2AKAP2, PANK2, PARD3, PARD6A, PARK7, PARP6, PARS2, PATZ1, PAXIP1, PCBP2, PCBP3,
PCBP4, PCDHA6, PCED1B, PCLAF, PCYOX1, PCYT2, PDE11A, PDE4DIP, PDGFB, PDK1, PDPK1, PDSS2, PDXP, PDZK1, PEX26, PGAM1, PGAP2, PGAP3, PGBD3, PGP, PGS1, PHAX, PHC2, PHF11, PHF20L1,
PHF21B, PHYKPL, PIAS2, PIGQ, PIK3R2, PIPOX, PKP4, PLA2G12A, PLAT, PLCD4, PLEKHG4B, PLIN5, PLPBP, PLXNB1, PMM1, PMVK, POFUT1, POLE, POLE3, POLL, POLR1G, POLR2E, POMGNT1, POMT2, PPBP,
PPIP5K1, PPP1CA, PPP1CB, PPP1R16A, PPP1R35, PPP2R2A, PPP2R2D, PPP2R5B, PPP4C, PPT2, PRC1, PREX1, PRKACA, PRKDC, PRLR, PRMT2IP, PRPF38B, PRR7, PRRC1, PRRC2A, PRXL2B, PSME4, PSRC1, PTBP2, PTGER3,
PTHLH, PTOV1, PTPRJ, PUF60, PUM1, PVT1, PYCR3, QDPR, R3HDM1, R3HDM4, RAB1B, RAB36, RAB4B, RABAC1, RABEP1, RABIF, RABL6, RACGAP1, RAD51AP1, RAD54L2, RALGAPB, RALY, RANGAP1, RAP1GAP, RAPGEF6,
RASIP1, RBBP4, RBBP8, RBCK1, RBFOX1, RBL2, RBM15, RBM24, RBM26, RBM27, RBM48, RBM4B, RCC1, RCC1L, RCL1, REEP6, RFC5, RFPL1, RFX1, RGP1, RGS12, RGS6, RGS9, RHOF, RIMS4,
RIPPLY1, RMC1, RMND5B, RNASEH2A, RNF13, RNF167, RNF17, RNPS1, ROBO2, ROM1, RORC, RP2, RPL32, RPP21, RPRD2, RPS27A, RPS4Y1, RPS6KB2, RPUSD1, RRAGC, RRM2, RRP12, RSL1D1, RSL24D1, RSPH6A,
RTKN, RTKN2, RTN2, RUSF1, S100A14, SACK1D, SAFB2, SAMD1, SAPCD2, SCAMP2, SCAMP3, SCAMP4, SCFD2, SCMH1, SCN2A, SCNN1A, SEC14L1, SEC22C, SEH1L, SEMA3F, SEMA6A, SEPTIN11, SEPTIN9, SERF1A, SERPINA5,
SEZ6L2, SF3B4, SFXN2, SFXN5, SGF29, SGK3, SGTA, SH3BP2, SH3GL1, SH3GLB2, SHARPIN, SHBG, SHPK, SIAH2, SIGMAR1, SLC11A1, SLC16A6, SLC20A1, SLC22A12, SLC22A17, SLC22A7, SLC25A22, SLC25A25, SLC25A37, SLC26A2,
SLC27A5, SLC29A3, SLC35A1, SLC35A3, SLC35E1, SLC35G6, SLC39A1, SLC39A11, SLC39A4, SLC41A2, SLC4A2, SLC52A1, SLC60A1, SLC60A2, SLC6A17, SLC75A1, SLCO1C1, SLITRK2, SMG1, SMPDL3B, SMYD5, SNAP47, SNAPC2, SNCA, SNRK,
SNRNP40, SNRPN, SNTG2, SOX13, SPACA1, SPATA31J1, SPC25, SPRYD3, SPSB1, SPTAN1, SPTBN5, SPTLC2, SPTY2D1, SRC, SRCAP, SRM, ST14, ST6GALNAC5, ST8SIA2, STARD10, STAU2, STC1, STC2, STK11IP, STK24,
STK32C, STON2, STRIP2, STX5, STXBP6, SULT1A1, SULT1A4, SULT4A1, SUMF2, SUN2, SUPT7L, SVIL, SYCE2, SYNGR1, SYNGR2, SYT1, SYT7, SYTL5, TAB2, TAF1, TAF4, TAF4B, TAF6, TAF8, TAGLN2,
TANC2, TASOR2, TAT, TBC1D10B, TBC1D5, TBC1D9, TBCB, TBX19, TCF20, TCF7L2, TCIRG1, TCP10L, TEAD4, TENT2, TERT, TESMIN, TEX14, TEX30, TFAM, TFAP2C, TFF1, TFF3, TFPI, TGFB2, TGS1,
THAP4, THNSL1, THSD4, THSD7A, THTPA, TIGD5, TIMM13, TIMM17B, TIPE2, TJP1, TJP3, TLCD1, TLCD3B, TMEM134, TMEM154, TMEM161A, TMEM214, TMEM219, TMEM25, TMEM63C, TMEM97, TMPRSS5, TNRC6B, TOM1, TOMM40,
TOP2A, TOR1AIP2, TPRN, TRABD, TRAF2, TRAPPC4, TRAPPC9, TRIM3, TRIM73, TRMT2B, TRUB2, TSC22D4, TSFM, TSLP, TSPAN5, TSPYL1, TSR3, TTC22, TTC3, TTF1, TTK, TTPAL, TULP4, TXLNA, UBE2C,
UBE2D3, UBE2E2, UBE2G2, UBE2T, UBE3C, UBL3, UBR2, UFM1, UHMK1, ULK1, UNC119, UPF2, USO1, USP13, USP27X, USP31, UTP23, UXS1, VASP, VEGFD, VEZF1, VNN3P, VPS13B, VPS36, VPS37B,
VSTM4, WDR19, WDR20, WDR26, WDR33, WDR90, WNT3, WWOX, XKR6, XRCC1, XTBD1, YIPF5, YPEL4, YTHDC1, YWHAE, ZBTB20, ZBTB7B, ZC3H11A, ZC3HAV1L, ZCCHC10, ZCCHC24, ZFPM2, ZFTRAF1, ZHX2, ZMYND8,
ZNF10, ZNF138, ZNF148, ZNF195, ZNF212, ZNF226, ZNF264, ZNF280D, ZNF324B, ZNF347, ZNF37BP, ZNF385C, ZNF451, ZNF468, ZNF501, ZNF562, ZNF569, ZNF576, ZNF594, ZNF613, ZNF667, ZNF692, ZNF703, ZNF764, ZNF821,
ZNF827, ZNF83, ZNF85, ZNFX1, ZNRF3, ZSCAN9, ZWINT

Set: 17555561-Table1
Study: PMID:17555561
Link: http://genesigdb.org/genesigdb/signaturedetail.jsp?signatureId=17555561-Table1
